Organism: Caenorhabditis elegans
Source: WormEnrichr library Coexpression Predicted GO Biological Process 2018
Set type: genes predicted for the term from their co-expression with genes already linked to it

Genes (200):
aat-5 abts-1 abts-3 acr-12 acr-19 acr-2 acr-5 acr-6 acy-2 aex-3 amt-3 bug-1 cab-1 cal-4 camt-1 cdka-1 ceh-17 ceh-24 cha-1 cho-1 ckk-1 ckr-2 clip-1 cls-3 cmk-1
cwp-5 daf-37 daf-4 daf-5 dgk-1 dkf-2 dop-1 dop-2 dop-3 dop-5 dop-6 dyn-1 eat-4 egl-2 egl-21 egl-3 egl-36 egl-47 exp-1 F10E7.9 F19G12.2 F21D12.3 F54C9.7 flp-1 flp-12
flp-18 flp-7 flp-9 gar-1 gar-2 gbb-1 gbb-2 gcy-15 gcy-18 gcy-32 gcy-7 glc-3 glr-1 glr-3 glr-5 gnrr-4 gpa-14 gpa-2 gpa-3 gpa-7 gpcp-1 grk-2 hif-1 ida-1 irk-1
irk-3 jnk-1 K09E9.4 K11H12.9 kcnl-2 kin-1 klu-2 kvs-1 lgc-10 lgc-30 lgc-31 lgc-38 lgc-39 lgc-4 lgc-41 lgc-46 lgc-56 lgc-57 lgc-58 lim-4 lin-14 lin-59 lite-1 lron-14 M03C11.1
madd-4 marc-5 mcp-1 mec-1 mec-14 mec-17 mec-18 mec-4 mec-7 mec-9 mef-2 mgl-2 mgl-3 mod-1 nca-2 ncx-4 ncx-5 nhr-6 nlp-1 nlp-14 nmr-1 npr-14 npr-16 npr-17 npr-18
npr-27 npr-28 npr-3 npr-4 odr-10 odr-3 olrn-1 pde-1 pde-3 pde-4 pdfr-1 plc-1 ptl-1 ptp-3 qui-1 rab-3 rbf-1 rga-6 rimb-1 sbt-1 scd-2 ser-2 ser-3 ser-4 slo-2
snet-1 snn-1 snt-1 snt-3 snt-4 snt-7 sol-1 sta-1 sulp-1 syd-1 tag-180 tbc-16 tbc-18 tbc-8 tom-1 trk-1 trp-1 trp-2 twk-17 twk-29 twk-43 twk-7 tyra-2 tyra-3 ubc-17
ubc-21 unc-10 unc-103 unc-104 unc-108 unc-119 unc-13 unc-14 unc-17 unc-18 unc-2 unc-25 unc-26 unc-31 unc-32 unc-41 unc-49 unc-58 unc-64 unc-7 unc-73 unc-77 unc-79 unc-80 unc-9

Gene list: cellular response to calcium ion (GO:0071277)
